GO term: regulation of monocyte chemotactic protein-1 production
Species: Rattus norvegicus
Database: Gene Ontology annotations
Description: Any process that modulates the frequency, rate, or extent of production of monocyte chemotactic protein-1.
Identifier: GO:0071637
Synonyms: regulation of CCL2 production; regulation of MCP-1 production
Parent terms: is a regulation of chemokine production
Regulates: regulates monocyte chemotactic protein-1 production
Child terms with annotated genes: negative regulation of monocyte chemotactic protein-1 production (7); positive regulation of monocyte chemotactic protein-1 production (18)
Aspect: biological process
Evidence codes: IMP mutant phenotype; ISO sequence orthology

Genes annotated directly (1):
- Kcnn4 (potassium calcium-activated channel subfamily N member 4): involved in, IMP PMID:25715999

Shown not to apply (1):
- Tnfsf18 (TNF superfamily member 18): involved in, ISO

Further genes annotated to more specific terms (25):
- Adipoq (adiponectin, C1Q and collagen domain containing)
- Ager (advanced glycosylation end product-specific receptor)
- Apod (apolipoprotein D)
- C1qtnf3 (C1q and TNF related 3)
- Camp (cathelicidin antimicrobial peptide)
- Cd24 (CD24 molecule)
- Cd84 (CD84 molecule)
- Clec7a (C-type lectin domain containing 7A)
- Erbin (erbb2 interacting protein)
- Gstp1 (glutathione S-transferase pi 1)
- Hmgb1 (high mobility group box 1)
- Il1b (interleukin 1 beta)
- Lgals5 (galectin 5)
- Mcoln2 (mucolipin TRP cation channel 2)
- Mir92a1 (microRNA 92a-1)
- Mir92a2 (microRNA 92a-2)
- Nod2 (nucleotide-binding oligomerization domain containing 2)
- Nr1h4 (nuclear receptor subfamily 1, group H, member 4)
- Oas1a (2'-5' oligoadenylate synthetase 1A)
- Oas3 (2'-5'-oligoadenylate synthetase 3)
- Selenok (selenoprotein K)
- Socs5 (suppressor of cytokine signaling 5)
- Syk (spleen associated tyrosine kinase)
- Trpv4 (transient receptor potential cation channel, subfamily V, member 4)
- Twist1 (twist family bHLH transcription factor 1)
